Organism: Homo sapiens
Source: miEAA, NPInter mature

microRNAs (5):
- hsa-miR-185-3p
- hsa-miR-485-3p
- hsa-miR-487a-3p
- hsa-miR-487b-3p
- hsa-miR-758-3p

microRNA set: PSMB6
